GlpR iModulon
Pseudomonas aeruginosa PAO1, iModulonDB, dataset precise411

Regulator: GlpR
Function: Glycerol-3-phosphate metabolism
Category: Carbon Source Utilization
Overlap with the known regulon: precision 43%, recall 100%
Method: independent component analysis of an RNA expression compendium
Expression variance explained: 0.25%

Member genes:
- PA3579: glycerol kinase [Nucleotide transport and metabolism]
- PA3580: hypothetical protein [Function unknown]
- glpF (PA3581): glycerol uptake facilitator protein [Intracellular trafficking, secretion, and vesicular transport]
- glpK (PA3582): glycerol kinase [Nucleotide transport and metabolism]
- glpR (PA3583): glycerol-3-phosphate regulon repressor [Transcription]
- glpD (PA3584): glycerol-3-phosphate dehydrogenase [Energy production and conversion]
- glpT (PA5235): sn-glycerol-3-phosphate transporter [Carbohydrate transport and metabolism]
